# endonucleolytic cleavage of tricistronic rRNA transcript (SSU-rRNA, 5.8S rRNA, LSU-rRNA)

Organism: Aspergillus nidulans FGSC A4
Source: Gene Ontology annotations
Aspect: biological process
Evidence codes: IBA biological aspect of ancestor

Endonucleolytic cleavage of a pre-rRNA molecule originally produced as a tricistronic rRNA transcript that contains the Small SubUnit (SSU) rRNA, the 5.8S rRNA, and the Large SubUnit (LSU) rRNA, in that order, from 5' to 3' along the primary transcript. Primary ribosomal RNA transcripts with three genes, in this order, are produced in the nuclei of many eukaryotic species, including S. cerevisiae.

Genes annotated directly (2):
- ANIA_06266 (small subunit rRNA maturation protein TSR1): involved in, IBA
- ANIA_06334 (GTPase BMS1): involved in, IBA

Further genes annotated to more specific terms (30):
ANIA_02759, mrd1, ANIA_04065, ANIA_07458, ANIA_01474, pno1, ANIA_00305, dbp7, rpl37, ANIA_10055, ANIA_04460, ANIA_02147, nop9, rps21, ANIA_10052, ANIA_03652, ANIA_09398, rai1, ANIA_06088, ANIA_08183, ANIA_06265, esf2, noc4, ANIA_10865, ANIA_05789,
ANIA_03938, nop58, ANIA_05875, grc3, ANIA_04456

Identifier: GO:0000479
Parent terms: is a rRNA processing
Child terms with annotated genes: endonucleolytic cleavage in ITS1 to separate SSU-rRNA from 5.8S rRNA and LSU-rRNA from tricistronic rRNA transcript (SSU-rRNA, 5.8S rRNA, LSU-rRNA) (21); cleavage in ITS2 between 5.8S rRNA and LSU-rRNA of tricistronic rRNA transcript (SSU-rRNA, 5.8S rRNA, LSU-rRNA) (3); endonucleolytic cleavage to generate mature 3'-end of SSU-rRNA from (SSU-rRNA, 5.8S rRNA, LSU-rRNA) (2); endonucleolytic cleavage in ITS1 upstream of 5.8S rRNA from tricistronic rRNA transcript (SSU-rRNA, 5.8S rRNA, LSU-rRNA) (3); endonucleolytic cleavage to generate mature 5'-end of SSU-rRNA from (SSU-rRNA, 5.8S rRNA, LSU-rRNA) (17); endonucleolytic cleavage in 5'-ETS of tricistronic rRNA transcript (SSU-rRNA, 5.8S rRNA, LSU-rRNA) (17)
